# Asparagine and aspartate biosynthesis

Organism: Rattus norvegicus
Source: PANTHER Pathway, Enrichment Map gene sets
Note: members projected from human orthologs

Genes (1):
- Asns (asparagine synthetase (glutamine-hydrolyzing))

Identifier: P02730
